ribonucleoprotein complex biogenesis
Drosophila melanogaster, Gene Ontology annotations

A cellular process that results in the biosynthesis of constituent macromolecules, assembly, and arrangement of constituent parts of a complex containing RNA and proteins. Includes the biosynthesis of the constituent RNA and protein molecules, and those macromolecular modifications that are involved in synthesis or assembly of the ribonucleoprotein complex.

Identifier: GO:0022613
Synonyms: ribonucleoprotein complex biogenesis and assembly; RNA-protein complex biogenesis
Parent terms: is a cellular component biogenesis
Child terms with annotated genes: protein-RNA complex assembly (163); ribosome biogenesis (236); ribosomal large subunit biogenesis (70); ribosomal small subunit biogenesis (92)
Aspect: biological process
Further genes annotated only to more specific terms: 352
Evidence codes: IEA electronic annotation

Genes annotated directly (1):
- CG10341 (uncharacterized protein): involved in, IEA
